Relations of Homo sapiens CHPF in MSigDB transcription factor motif sets, through Pathway Commons

CHPF has its expression controlled by ATF2; ATF3; CREB1; E4F1; ELK1; GABPA; GABPB2; JUN; LEF1; MAZ; MTF1; NHLH1; REPIN1; SP1; ZEB1.